r7 part of nucleus prepositus
Mus musculus, Enrichr library Allen Brain Atlas

Set type: genes expressed above or below the brain average in a brain structure
Resource: http://www.brain-map.org/

Up-regulated or higher (301):
Syn3, Stra6, Lrat, Map2k3, Bmpr1b, Prpf4, Otor, Frem1, Mbtps2, Ace, Gfra3, Pcnx3, Tspan17, Musk, Csf2ra, Uts2, Cdkn2b, Lrrc43, Tyw1, Pknox1, Zfp507, Mc4r, Rbm3, Grm6, Higd1a,
Pcyt1b, Dok2, Tekt4, Zc3h12c, Abhd2, Nfatc2ip, Pcolce2, Adap2, Trappc8, Shox2, Slc38a4, Sfn, Pdcl, Stk33, Klhl25, Cnmd, Hcrtr2, Avl9, Frs3, Rtl5, Dsc2, Pafah1b3, Ttc34, Krt40, Spmap2,
Mapk15, Tmem62, Tmem192, Elovl7, Lad1, Ebf2, Exoc6b, Skp2, C1qtnf3, Mapk12, Micos10, Micall2, Col13a1, Pnma3, Mab21l2, Amigo3, Slco1c1, Edil3, Tubgcp6, Fxyd3, Asnsd1, Igfbp3, Myh7, Ttc12, Pkhd1l1,
Metap1, Tmem41b, Sgsm3, Tmc7, SERPINA3, Fzd4, Sulf1, Pdik1l, Cxcl3, Smg6, Lama1, Lamb1, Stk32a, Dnhd1, Ptpn18, Ppp1r3f, Pdgfrb, Zbtb8os, Rb1cc1, Rbpms2, Fau, Senp5, Npr1, Ak8, Lgals3bp,
Catsper3, Dusp12, Pbld1, Pgpep1l, Ldhd, Eif2a, Snapc2, Apeh, Fmo5, Edem1, Runx1, Prelp, Fam120b, Lat, Itga11, Myom2, Adamts10, Acadl, B3gat3, Ppargc1b, Sdr39u1, Foxd1, H1f8, Cisd3, Ifne,
Corin, Dlec1, Nme5, Rap2c, Abcc2, Nhs, Pdzk1, Sncg, Arl14, Kcnj8, Tle2, Tom1l1, Msto1, Itprip, Mocs2, Triobp, Kif9, Mkks, LOC730159, Id1, Thtpa, Pag1, Cdt1, Rrm1, Nkain3,
Tmem39a, Anapc2, LOC101929469, Mov10l1, OR51T1, Trat1, Raver1, Cimap1a, Irf7, Lamc3, Mepe, Rag2, Gramd2b, Pdss2, Pcsk4, Osbpl1a, Kl, Sacm1l, Mrps25, Slc35a3, Slc2a2, Prdm14, Tns2, Actl6a, Acrbp,
C18ORF54, Oxa1l, Mast4, Cstb, Gabra6, Snx6, Acad8, Fez2, Dnajb7, Ube3c, Slco5a1, Mgst2, C9ORF89, Dgat1, Or51d1, Pdzd7, Syt4, Kctd10, Ncoa4, Gpr141, Pyroxd2, Gng5, Parvb, Rgs5, Dhx29,
Csrp2, Fads1, A2m, Elf4, Lrsam1, Slc24a5, Xcl1, Thumpd2, Klc4, C4ORF17, Bloc1s1, Col8a1, Wdr45, Utp15, Dgkq, Zbp1, Scn9a, Tubb1, Ttr, Tssc4, Allc, ZNF566, Fggy, Asb14, Ntrk1,
Rem1, Dcaf4, LOC100129924, Drc11, Kcnk7, Meox1, Med8, Atp8a2, Rnft2, ZNF616, Cdc25a, TTC30A, Ppil1, Wdhd1, Adgrf2, Pcdh9, Suox, Crat, Pde6b, Galr2, Snapc1, Palb2, Pbx1, Arhgap28, Prex2,
Snrnp35, Fam3b, Rida, Parn, Cst11, Wdr11, Nxn, Tmco1, Med12, Det1, DUSP13, Ube2d2a, Antkmt, Aqp1, Ccdc61, Dstn, Lama5, Clec4d, TAZ, Cyp20a1, Ptgr2, Ptprc, Rab9, Mlf1, Adamts6,
Otx2, Alx1, Mmut, Kcnk9, Amhr2, Snx22, Nrbp1, Tshz2, Abca13, Inmt, Myl12b, Npc2, Vcam1, TAS2R7, Dydc2, Cradd, Jkamp, Rin3, Atp5mc1, Sema3b, Nox1, Dnase1l1, Slc25a31, Wt1, Cldn2,
Tmem237

Down-regulated or lower (300):
Mynn, S100g, Trip13, Tm9sf1, Gna15, Tgm4, Cd5, Coro1a, Cpt1b, Ltb4r1, LOC100132146, Gdpd2, Wdr83, Snu13, Cd2, Crls1, Lhfpl4, Polr1g, Mlf2, Mccc2, C5ORF47, Csn3, Fbxo4, Slc23a1, Epx,
B4galt4, Dvl2, Tox3, Bsnd, Nnmt, Zfp692, Rnase10, Foxn2, Litaf, Aup1, Eif4ebp2, Apof, Dhrs9, Mri1, Nhej1, Ccdc9, Pdzd8, Fancb, Ssx2ip, Kbtbd4, Chd3, U2af2, Fgg, Slc33a2, Hal,
Vps13c, Acrv1, Sh3tc2, Svbp, Fam133b, Scly, Aldh3a2, Pus7, C10ORF90, Scn5a, Prss46, Cwc27, Banp, Mgat1, Fcmr, Lyrm2, Tmem150a, Reep3, Naa35, Bet1l, C15ORF43, Pex7, Depdc1a, Gsta3, Sobp,
Pla2g1b, Sorcs2, Plxnc1, Phtf2, Mrpl36, Cdca3, Cpn1, Mboat2, Luc7l, Zfp518b, Fzd1, Gatd1, Dscam, Mlycd, Dctn5, ZNF777, Cdx1, Narf, Rbm28, C10ORF32, Ace2, Usp30, Col18a1, Fgd6, Gucy2c,
Eif4ebp1, Trim47, Agxt, FUT10, Dolk, CYP3A5, Tmprss7, Krt16, Ntn1, Sds, Tgm5, Lrrc40, Larp4b, Senp1, Rgmb, Apoc4, Dtx2, Lect2, Pla2g3, Crlf1, Rsph6a, Nags, Mttp, Gpr156, Epc2,
Tbpl2, Gpr26, Tmem116, Sh3bp2, Fam110a, Fbxl8, Morc1, Dgat2, Gpr4, C21ORF91, Ada, Tpk1, Fam32a, Chac2, Uqcrc2, Adam12, C9ORF152, Cxcl17, Emp3, Cd209b, Cd7, Ddx46, Arhgdib, Slc30a2, Nup42,
C11ORF49, Fam89a, Capg, St6galnac1, Serinc4, Mrps17, Stk26, Snrnp70, Rrh, Pex6, C11ORF30, Shroom1, Nxnl1, Hsd17b4, Nmi, Prrc1, Pigl, Krt80, CHST6, Thbs1, Pfas, Glod5, Med30, Prdm9, Clip1,
Klf15, Med13l, TPD52L3, C16ORF70, Nqo2, Cryz, Htra4, Rarres1, Pik3cg, Zfp46, Rnf180, Errfi1, Il24, Il23r, Slc19a3, Piga, Pole2, Msc, Tagap, Serpina6, Sebox, Calhm2, Zc3h18, Atf7ip, Araf,
Six2, Cidec, Glmn, Etv1, Nans, Ubr7, Lrrc61, Mex3c, Cdhr5, Brox, Ces5a, B4galt3, Sesn2, Megf6, Yipf4, Sema4a, Aebp2, Pum1, Ftsj1, C2ORF73, KIAA1324, Dapk2, Gga1, Kif2c, AIM1,
Zc3h12d, Mis12, Lmbr1, Fam167b, Myl6b, Ctps2, Baiap2l2, Slc25a38, Prr5, Pfkfb1, Tert, Prnd, Tbc1d10a, Lrrc3b, Dnase2b, ZNF334, Yipf5, Cav3, Pde8b, C1rl, Angel1, Plekhf1, Pabpc5, Bloc1s3, Zfp36,
Smyd1, Cirbp, Or1q1, Ido2, Usp37, Atp23, Rptn, Tmem144, Sirt7, Fcna, Cplx4, Fcamr, Chtf8, Lrrc32, Ghdc, Ankrd44, Pcnx1, Mmp20, Mmp13, Pfn4, Rpap2, Parp8, Mprip, Frmd8, OR2T8,
Spata4, Dgkk, Or6f1, Rnf135, Pth2r, Nr4a2, Efcab6, MAGEA11, Slc3a1, Derl2, Nck1, ZNF286A, Ebp, Lrrc42, Tlcd4, Bmp15, Lrit1, Tmem213, Mcoln2, Nop16, Dppa5a, Mapk7, Hipk4, Eif3m, Sfxn2
